GO term: GDP-Man:Man(3)GlcNAc(2)-PP-Dol alpha-1,2-mannosyltransferase activity
Species: Drosophila melanogaster
Database: Gene Ontology annotations
Description: Catalysis of the reaction: an alpha-D-Man-(1->3)-[alpha-D-Man-(1->6)]-beta-D-Man-(1->4)-beta-D-GlcNAc-(1->4)-alpha-D-GlcNAc-diphospho-di-trans,poly-cis-dolichol + 2 GDP-alpha-D-mannose = an alpha-D-Man-(1->2)-alpha-D-Man-(1->2)-alpha-D-Man-(1->3)-[alpha-D-Man-(1->6)]-beta-D-Man-(1->4)-beta-D-GlcNAc-(1->4)-alpha-D-GlcNAc-diphospho-di-trans,poly-cis-dolichol + 2 GDP + 2 H+.
Identifier: GO:0004377
Parent terms: is a alpha-1,2-mannosyltransferase activity; is a GlcNAc(2)-PP-Dol mannosyltransferase activity
Aspect: molecular function
Evidence codes: IBA biological aspect of ancestor; IEA electronic annotation; ISS sequence or structural similarity

Genes annotated directly (1):
- Alg11 (ALG11, alpha-1,2-mannosyltransferase): enables, IEA; ISS; IBA
